ossifying fibroma
Rattus norvegicus, Rat Genome Database disease ontology annotations

A bone benign neoplasm that is located in the mouth and results in an overgrowth of gingival tissue due to irritation or trauma.

Identifier: DOID:180
Synonyms: fibro-osteoma; OSSIFYING FIBROMA OF THE JAW; Ossifying Fibromas
Parent terms: is a fibroma; is a bone benign neoplasm; is a Bone Tissue Neoplasms
Evidence codes: ISO sequence orthology; ISS sequence or structural similarity

Genes annotated directly (2):
- Cdc73 (cell division cycle 73): ISO from ClinVar
- Men1 (menin 1): ISS from MouseDO
